microRNA set: midgut development (GO:0007494)
Species: Rattus norvegicus
Database: miEAA, GO Annotations indirect mature

microRNAs (3):
rno-miR-200a-3p, rno-miR-27a-3p, rno-miR-27b-3p
